Organism: Mus musculus
Source: CellMarker 2.0
Tissue: Brain
Condition: Glioblastoma

Marker genes (1):
- Ptprc (protein tyrosine phosphatase receptor type C): experiment (PMID 32764562)

Cell type: B cell, Brain, Glioblastoma
Cell Ontology: CL:0000236
Papers: Immune phenotyping of diverse syngeneic murine brain tumors identifies immunologically distinct types. Nature communications 2020 (PMID 32764562)
